Hemoglobin, Ctcae
Homo sapiens, Harmonizome dataset DisGeNET Gene-Phenotype Associations

Link: https://www.disgenet.org/browser/0/1/0/C2239101
Set type: phenotype
Association: gene-phenotype associations curated from genetic association studies
Measurement: genetic association by data aggregation from genome-wide association and other genetic association studies

Genes (7):
MPST HK1 HFE PRKCE PRKAG2 H2AC6 TMPRSS6
